# MP_ABNORMAL_PRESPHENOID_BONE_MORPHOLOGY

Organism: Mus musculus
Source: MSigDB 2026.2.Mm, Mammalian Phenotype Ontology

any structural anomaly of the anterior part of the body of the sphenoid bone in front of the basisphenoid; it is usually a separate bone in the young or fetus, but becomes a part of the sphenoid in the adult

Members (33):
Fgfr3 Phc1 Ski Mn1 Dyrk2 Apaf1 Arid5b Gsc Arl6 Trps1 Fgfr2 Otx2 Ptch1 Sgpl1 Zfp950 Foxf2 Chrd Tmem107 Gli2 Schip1 Tiparp Alx1 Mks1 Dlx6 Dlx5
Vax1 Lmo4 Sp3 Csrnp1 Memo1 Chuk Foxc2 Irf6

Exact source: MP:0004448
